PJA2 (Homo sapiens): relations recorded in MSigDB transcription factor motif sets

PJA2 has its expression controlled by REPIN1; TFAP4.